# AP2A1

Organism: Homo sapiens
Source: miEAA, NPInter mature

microRNAs (49):
- hsa-miR-103a-2-5p
- hsa-miR-107
- hsa-miR-143-3p
- hsa-miR-149-3p
- hsa-miR-15a-3p
- hsa-miR-15b-3p
- hsa-miR-16-1-3p
- hsa-miR-185-3p
- hsa-miR-195-3p
- hsa-miR-214-3p
- hsa-miR-218-1-3p
- hsa-miR-221-3p
- hsa-miR-3065-3p
- hsa-miR-30a-3p
- hsa-miR-30b-3p
- hsa-miR-30c-1-3p
- hsa-miR-30d-3p
- hsa-miR-30e-3p
- hsa-miR-3120-3p
- hsa-miR-3150a-3p
- hsa-miR-3163
- hsa-miR-3184-5p
- hsa-miR-324-3p
- hsa-miR-331-3p
- hsa-miR-361-3p
- hsa-miR-376a-3p
- hsa-miR-376b-3p
- hsa-miR-376c-3p
- hsa-miR-423-3p
- hsa-miR-424-3p
- hsa-miR-4266
- hsa-miR-4291
- hsa-miR-432-3p
- hsa-miR-495-3p
- hsa-miR-497-3p
- hsa-miR-503-5p
- hsa-miR-548c-3p
- hsa-miR-608
- hsa-miR-636
- hsa-miR-646
- hsa-miR-655-3p
- hsa-miR-6838-5p
- hsa-miR-7-1-3p
- hsa-miR-7-2-3p
- hsa-miR-761
- hsa-miR-765
- hsa-miR-877-3p
- hsa-miR-922
- hsa-miR-92a-2-5p
